SYNPR (Homo sapiens): relations recorded in curated interaction databases

SYNPR interacts with C4orf3 (IntAct/BioGRID) [PMID 32296183]; COL13A1 (BioGRID) [PMID 33961781]; CREB3 (IntAct/BioGRID) [PMID 29892012, 31515488]; DOLK (IntAct/BioGRID) [PMID 32296183]; FATE1 (IntAct/BioGRID) [PMID 25416956, 29892012]; GALNT15 (IntAct/BioGRID) [PMID 32296183]; GPR37L1 (IntAct/BioGRID) [PMID 32296183]; KTN1 (IntAct/BioGRID) [PMID 32296183]; LNPK (IntAct/BioGRID) [PMID 26186194, 28514442, 33961781]; PLPP6 (IntAct/BioGRID) [PMID 32296183]; SLC1A1 (IntAct/BioGRID) [PMID 32296183]; SMCO4 (IntAct/BioGRID) [PMID 32296183]; SPAG9 (BioGRID) [PMID 33961781]; TRARG1 (BioGRID) [PMID 32296183].